Gene list: PMC2830475-pone.0009455.s003.txt--SRC SRC
Species: Homo sapiens
Database: Enrichr library Rummagene kinases
Study: PMC2830475
Set type: gene sets mined from supplementary tables of open-access papers
Resource: https://rummagene.com/

Genes (353):
ARAF, SGK2, CDK17, ACTR2, MAP3K6, VRK2, ACVR1, TXK, MAP3K1, DCLK3, NLK, PTK7, PRKX, ERBB3, CLK4, MST1R, FGFR1, SRPK2, FER, PDIK1L, TP53RK, PNCK, RIPK3, SYK, MYT1,
MAST4, PASK, PRKAA1, GUCY2F, MAP2K5, MAP3K10, NEK4, CDK20, CLK1, TLK1, LRRK2, PKN2, FRK, NEK2, CDKL5, NPR2, DCLK2, MYO3A, ULK3, EIF2AK4, GUCY2D, NEK1, ROS1, MAPKAPK2, STKLD1,
PINK1, TLK2, CDC42BPG, STK24, DYRK4, TTN, VRK3, CIT, PBK, HUNK, ERBB4, MARK4, MAP3K13, PLK2, PAK3, AKT3, RET, INSR, JAK1, CLK3, FLT3, CLK2, CDK8, PKD2, CSNK1A1,
MAST3, NEK11, DYRK2, FGFR4, FES, IRAK3, STK3, BRAF, TIE1, PTK2, JAK3, RPS6KA2, INSRR, LCK, TEC, SPEG, EGFR, MAPKAPK3, IRAK4, MST1, TBK1, DYRK1A, ITK, RPS6KL1, MATK,
MKNK1, MOK, CDK11B, MAP2K2, MAP3K8, ULK4, MAP2K3, AXL, BUB1, DAPK2, RIPK2, OSR1, MARK2, ERN1, NPR1, STK38L, BMPR1B, CSK, RYK, RPS6KB2, ZAP70, NTRK3, TSSK6, HIPK3, AURKC,
CDK2, NRBP2, MOS, SBK1, GRK2, MAP4K1, NTRK1, GRK4, LTK, BRSK1, FYN, ACVR1C, MAP3K20, RAF1, PLK4, UHMK1, KSR2, AKT2, NEK6, GSK3A, BRSK2, CDK16, PIM3, TBCK, ROR2,
CSF1R, CDK12, NEK3, MAP2K7, FGFR2, MYLK4, PIK3R4, CDK15, CDC7, GSK3B, SRPK1, MAP3K5, MYLK3, AKT1, NEK10, STYK1, GAK, STK11, HCK, RPS6KA1, MKNK2, EIF2AK1, NEK8, SGK3, STK32C,
STK25, MAP4K5, PSKH1, CHEK2, TESK1, RPS6KC1, STK35, CDKL2, KIT, SGK1, LATS1, FGR, PTK6, FLT4, BUB1B-PAK6, MAP3K11, TSSK1A, MAPK10, DYRK3, KDR, PKD1, TSSK1B, RPS6KA6, CDK18, PRKG2,
ALK, MERTK, ROCK1, MAP3K2, SCYL2, CDK14, NIM1K, DYRK1B, MAP2K4, ERBB2, PRKY, MINK1, TNK1, MAST1, HIPK2, TSSK2, CDK10, RIPK1, DAPK1, MAPK9, MAST2, TTBK1, CDK6, NEK7, MAP2K6,
HIPK4, PAK5, NEK5, NTRK2, TSSK3, MLKL, EIF2AK2, SRM, MARK3, TTK, MAP2K1, TYK2, TAOK2, LRRK1, TYRO3, C8orf44-SGK3, MAP3K3, MST1L, MAPKAPK5, CHEK1, RPS6KA3, BUB1B, GUCY2C, DAPK3, VRK1,
LATS2, PLK3, PRKG1, SRPK3, SNRK, ILK, MAK, RPS6KA5, AAK1, SCYL3, CDKL4, IGF1R, PTK2B, MYLK, DDR2, MARK1, MELK, MASTL, FLT1, CDK7, PDK1, IRAK1, TSSK4, GRK6, PIM2,
CDK3, CDKL1, FGFR3, DDR1, SCYL1, CDK4, AURKB, BMPR2, HIPK1, PRKAA2, LIMK1, STK32A, STK10, MET, MAP3K21, MUSK, PKN1, PAK6, SIK3, CDK5, SLK, PAK4, GRK3, EIF2AK3, GRK5,
MAPK8, PIM1, MAP3K9, MAP3K7, ROR1, CASK, CSNK1G2, KSR1, LMTK2, CDKL3, PAK2, ACVR1B, BMP2K, STK32B, PAK1, TTBK2, LIMK2, BLK, TEK, SIK2, LMTK3, IRAK2, STK26, ROCK2, STK33,
RPS6KA4, MAP3K4, BMX, CAMKV, NRBP1, LYN, STK17B, PKN3, GRK1, NEK9, BMPR1A, ULK1, GCK, BTK, JAK2, ULK2, CILK1, MYLK2, CDK11A, TESK2, MYO3B, AMHR2, TNK2, PLK1, LMTK1,
RIPK4, CDK9, DCLK1
